Organism: Homo sapiens
Source: LncTarD

Positively regulated targets (1):
- DBN1 (drebrin 1): Hepatocellular carcinoma, interact with protein, cell proliferation(+);cell metastasis(+);apoptosis process(-); PMID 34092977

Regulator (lncRNA or gene): W42
